# periventricular stratum of r9Lim

Organism: Mus musculus (genes given as human orthologs)
Source: Harmonizome dataset Allen Brain Atlas Adult Mouse Brain Tissue Gene Expression Profiles
Set type: tissue
Association: gene-tissue associations by differential expression of gene across tissues
Measurement: gene expression by in situ hybridization

High expression (1154):
TRMT112, HYPK, KIF3A, FARSB, ATP9B, USP22, RBMS3, ITGB1, SEL1L, AVL9, MAPK11, CLTC, FASN, ATP5MK, UHMK1, MMP27, NSDHL, POMGNT2, SCRIB, LRRC14, ALG1, MORN4, A4GALT, SKP2, CFDP1,
PNPT1, PRKAR1B, TXN, NPLOC4, MGAT4A, MDC1, NLRP3, ANKRD6, TMPRSS11F, MICOS10, FLOT2, FUNDC1, SEMA6D, TRAPPC4, EXOG, TAGLN2, WDFY2, BSCL2, LNPK, RPL23, RHOA, PROS1, KCNA5, MAB21L2, C1orf159,
PTPRA, IZUMO1R, IDH1, DEGS1, MIER3, IER3IP1, PSMD12, HSPB1, ANKRD35, VIT, DNAJC25, TAS2R4, SACK1E, EIF3D, PARN, LRP1B, ZNF688, F7, TMEM216, C2CD2, PTGR2, TAF12, GNS, SNX3, KCNJ14,
CPT1A, MGAM, CRK, NDUFA7, CDADC1, WT1, PALM3, UBFD1, ELP3, DYNC1I1, LRSAM1, MSN, ACP1, OAT, LRRC8E, SEMA3D, GYG1, CIBAR1, TSSC4, PRDM14, CCDC178, NUDT12, GIMAP4, DNAJB7, EHD4,
ENSA, ARFGEF1, UTS2B, AGTPBP1, KLC4, IFT46, MOB4, FAIM, CHMP2A, LOC728392, PCGF3, CYP51A1, WIF1, HOXA2, TRIM16, MCTS1, PACRG, NTRK3, ASCC1, SYNC, ACLY, CXCL3, UTP14A, C1orf53, SLC18A3,
MSMO1, SYF2, DPYSL3, ANXA2, GPATCH2L, ABCC5, C19orf44, LGALS1, RAB7A, LDHD, PLIN2, RHOV, IDO1, LAYN, PRDX6, C5orf15, ATP1B4, TXNRD3, SGPL1, S100A10, CFAP69, XCL1, CUL4B, FZD10, STX2,
KIF1A, SCTR, RET, LAPTM4B, PSMF1, SERPINA3, RAB2A, TRAP1, CDA, BMPR1B, VPS37B, MYDGF, CYB5R1, ISOC1, TBL1X, TRAPPC8, ZMYM4, C1QTNF9B, ZNF786, KLHL34, RUNX1, SMARCAL1, AKR1B1, BSDC1, SEC23A,
LMF1, CORO2A, KDM2A, PHOX2B, DDX49, LIMS1, ZBTB4, CIAPIN1, ZFX, ANO10, LAX1, LCMT2, PLEKHB2, HTRA1, CACUL1, DAPK3, USP5, MFSD12, COPS3, TMEM43, ACADL, MAP2K2, UTP3, MIP, BACE1,
GALNT15, B3GAT3, PSEN1, ANKRD55, DHX9, ZNF91, TBC1D19, DHRS1, DENND3, NDUFA8, FAM234A, SNX32, HIGD1A, SMG6, LNPEP, ABHD12, DTNA, SLC34A1, SCN9A, WDR77, ETNK2, EXOC5, TM2D2, BMX, KRT32,
SLC25A46, DNASE1L1, SNX6, DYDC2, COPS6, MVK, SLC38A12, LGALS8, TMEM87B, SDHB, RUFY4, MRPL10, DFFA, NDUFAF1, COQ6, TUBB1, METTL27, TBX6, TMIGD1, SREBF2, RNF20, GPR176, PTBP2, PPIL1, IRAK4,
MFAP3L, SUPT3H, CNR2, AZIN2, POLDIP2, TYK2, F9, UCHL1, HOXA3, APEH, DCAF4, SLURP1, AMN1, AP3B1, GAL, UBXN7, ASB2, KBTBD2, CLASP2, STK32A, SCOC, HOXB2, MAP2K4, UBQLN4, OSTC,
ATIC, LRRC58, SLC9D1, FBXL17, RB1CC1, EIF3K, FUT4, HEXIM1, SLC29A4, PTOV1, RTL5, NPHP4, TMX4, ANXA5, SHOX2, TSPAN6, CST11, LOC101929469, UNC93A, FAU, ARID5B, METTL26, TRAPPC5, CDKN2D, LMX1A,
HS1BP3, TOMM22, RAD18, TSPYL5, CFAP36, PSMA6, BANF2, AIFM2, APC2, LRRIQ4, TAFAZZIN, TRPM5, GFRA3, ALOX5, CNTRL, PIRT, URM1, GGA2, FBXO42, LRP11, STX7, CARD19, LMO2, DRC10, HVCN1,
LCN6, LOC100132146, COP1, SCML4, SUOX, HSPB8, CAPRIN1, PTDSS1, SLC5A7, ZC3H12C, MAPK3, ABCC8, GSTO1, GGNBP2, MRPL19, PLAA, FIMP1, RTRAF, ENDOG, LAD1, H1-8, SYN3, ADAMTSL2, MMAA, NEURL3,
LRRC8C, SRP19, ACAT1, SEC24C, TTC39A, SRP14, KCTD20, RUVBL1, MORF4L2, ARMC6, WFIKKN1, ZC3H6, DRC2, CHMP3, POGLUT1, ABHD8, CPEB1, SLC6A15, SNX10, ATE1, PLEKHM1, MYOM2, TAF1, SNX19, MTHFR,
CSNK1D, TMEM126A, MBD2, CLCN5, ARF5, COPA, CLDND1, ANO6, PARVA, EIF1B, FPGT, GPSM3, CAPN1, COLGALT2, LOC101928991, C5AR1, CNMD, KIF2A, HPS6, DRAP1, CLASP1, C1GALT1C1, GNG12, HEXA, ALX1,
LSM10, SNRPA1, FAM181B, SARAF, SNX22, COG5, PGD, KXD1, CLINT1, PSENEN, ITFG2, PITRM1, MTOR, PPP2R2B, LMBRD2, ACTR10, ITGA11, KCTD10, GRSF1, YIF1A, UTP15, LRIF1, BLM, ATP10B, MARK4,
PSMC6, SPOPL, CD81, ZNF516, TSTD2, HDHD3, IFNE, LPIN1, IPO8, GREM2, NTRK2, TMEM126B, MNX1, SPEN, IFT70A, CEP20, HOXB5, TSHZ2, MAP6, NKAIN3, PDCD6IP, CAPN2, SMIM14, LIG3, KMT5A,
CACNA1B, AFG1L, PARVB, RNF215, STX16, LRRC34, B4GALNT3, ATG4B, P2RX6, UBE4B, UCKL1, AGBL1, MMUT, LTN1, CIB4, INSRR, CHLSN, SNAPC1, LRRC14B, MVD, ACACA, GTF2F1, MED20, NFATC2IP, STK38L,
CYP17A1, SCRG1, MED21, EDIL3, WDR20, AOC2, VSX2, PSMD8, ABCC2, ZFHX4, MTBP, STMN2, CRIPT, CAPNS1, PSMD2, TAF11, NDUFC1, NANOS3, RPL12, AP1M1, LAMTOR1, SLC35E3, NANOS2, LHFPL2, HADHA,
NAPG, RHCG, DHX36, BARX1, PFN1, PREB, BMP5, SYNRG, PDCD2, PSME2, CSK, ABLIM2, FBXO28, TRAF3, RPGRIP1L, CEP290, NPFF, NDUFA10, SC5D, ATRAID, HDAC2, ATG12, MSL1, WNK1, SQLE,
CHODL, NCBP2, BICD1, ATP6V1H, REM1, SPG11, NAA50, UTS2, PPP2R1B, IMPA1, LETM1, C10orf88, TMEM41B, ADCYAP1, SNRPD3, NOP53, PPP1R3F, GPER1, SDHD, CTNNBIP1, BPIFB2, UBE2N, ARHGEF16, CENPP, RNF41,
UBAP1, ZNF773, YWHAZ, ASPSCR1, GTF2B, LIFR, MAGT1, PCDHA7, TMEM35A, PGM1, SNRNP40, DTNBP1, HPCAL1, RABAC1, PRMT9, IHO1, TMEM74, NCAPH2, LEPROT, CFAP157, GPRIN2, FCF1, BOLL, SEMA4F, ADGRF1,
GCNT2, ACBD4, ZNF274, METTL18, NRP2, UBXN11, SUSD2, PQBP1, TEFM, NHS, TXNL4B, UBE2Z, SKAP1, ATP6V1G1, MYOT, MYRFL, PNPLA7, COG7, ZDHHC2, SGPP1, NCCRP1, AQR, TPPP3, BEST1, AHNAK2,
TMEM175, CLYBL, FLI1, IFT54, IGFBP3, VDR, RBM3, GABRR2, TFRC, PIP4P2, CRMP1, AIF1, SGSM3, STARD13, EEF1AKMT1, CLCA4, ECHS1, OR10C1, PSMD1, CLCN6, COL8A1, ITPRIP, DUSP12, TNS1, WDR45,
AMPD3, HPS3, GREB1L, ANAPC2, ZNF750, SH2D3C, RERG, C18orf32, TASL, GAB2, UBE2L3, PRPH, EMB, PFKFB3, LONP2, NOL10, NRF1, NUDT18, KCNJ8, ODAD3, AGO2, NPFFR2, PEBP1, HOXC4, ANTKMT,
MSRB3, ANKRD28, SLC44A2, SMAD1, PCBP3, NUCB1, ZNF827, EBF2, TMEM250, FBXO27, KIRREL2, CCAR1, MOV10L1, BEAN1, CCT3, STX8, EHD3, HM13, RASA1, GPR171, TRPV2, CRADD, ACTN2, CNTFR, ITGA3,
SCRN3, IGDCC4, ENY2, SH2B2, PIGZ, SLCO6A1, PYGB, MPP1, CKLF, MAD1L1, BMAL2, XKR5, PALB2, CCT6A, NEK9, SMPD1, BEX1, ZNF217, CAB39, TXNRD1, ITSN2, MAN1B1, FADS3, NDUFAF8, AP3S2,
UROS, CTTN, LSM14B, NPR3, PRPF3, TROAP, RLIG1, GNAZ, OR52H1, TRAPPC1, GABRA6, BCHE, CALCB, GRM6, FDPS, ZFP1, SNX29, BRF2, ZNF648, DMAC2L, RLN3, NTRK1, GANAB, MAP4K5, ZNF438,
TIMM29, CALN1, DBH, ALKBH2, ALDOA, SLC4A2, CSNK1G3, SHOC2, TMCO1, DBI, DENR, ADCYAP1R1, UGCG, SIGLEC9, PSMB2, GLT1D1, SPCS2, ACSL3, TAGLN3, CLIC5, KRT28, ZMYND8, FECH, SNX27, CPSF2,
ISCU, RHAG, ARFGEF3, PTPN7, PDCL3, RPS28, ENTPD3, AP1G2, DECR2, TTC34, SLC10A4, TPD52L2, DNAI2, TMEM196, ATP6V1A, EMC10, VPS41, SPDL1, KRT35, ESYT1, UBE2V1, TRPV1, APCS, NINJ1, AOPEP,
RTCB, TCEANC2, MSTO1, PTPN18, COPS8, SPR, PTAFR, MAP9, DQX1, RAD50, ADGRG4, RRM1, KLKB1, ADAMTS6, PTP4A2, MGAT2, MAGEE2, HIRA, VWA3B, TDRP, ARMCX5, CEACAM1, TRIM26, LY6E, ZC2HC1A,
TRPC7, KLHL14, HOXA4, SUCLG1, SCAP, PTK7, CDC14B, CEP120, CCT7, ABCA7, PACSIN3, HECTD1, PDE7A, PCSK7, TTC39B, FBXW5, SPATC1L, KLHL18, TSLIG1, CHRNB1, VDAC1, MAP4K2, NRSN2, KLHL25, PPT1,
FXR1, PPM1H, THUMPD2, HSF4, RSPO2, TSHB, PGRMC2, AP1G1, HSF2, SRSF2, UCK1, ALMS1, RBM44, CELSR1, IP6K1, TTLL6, PDCL, SLC35B1, KDELR2, ACADM, PMM1, SLC35A3, MCAM, MRPS25, SERINC1,
TEX264, EFCAB14, PDE12, FOXI1, NDRG2, SLC7A1, DHX29, TCP11L1, STOML3, CD55, DENND4A, IKZF2, DNAI3, SLC5A1, RCAN3, MRPL39, TGIF2LX, OR51T1, C18orf54, HSPA9, CSPP1, LDAH, WWOX, CNEP1R1, CCR6,
EIF2S3, FOXD3, ADAM19, SNRNP35, CISD1, ANAPC7, GAS2L1, ORC2, NCOA4, TNFSF8, HAUS1, SMIM23, B3GNT2, TMEM62, USF3, EMD, NYAP2, CEP126, PRDM4, CDC14A, UPF3A, MGA, TBX10, BCAM, MPDZ,
SCG3, UBE2G2, ERN2, VPS36, DGKQ, CIMAP1A, VDAC3, ASAH1, ATMIN, ABT1, REEP1, SCPEP1, AHCYL2, AWAT1, NFAM1, ECSCR, PIK3R5, ERAL1, AICDA, RACK1, GOLPH3, MYB, PPIP5K2, RALGPS1, RAB22A,
RNASE6, FAAP20, TRAPPC11, REX1BD, PKNOX1, SLC1A4, SLC12A6, ZNF652, RPL15, CEP170B, ALG2, CYTH3, C8B, OLFM2, PTX4, FBXO36, COX6B1, CHP1, GLYR1, CLCN1, LIPI, NOX3, TBC1D9B, CCDC177, DYNLRB1,
NYAP1, MLANA, IDE, TTC23, CC2D1B, TMX2, TM7SF2, KIF26A, PAFAH1B3, COL4A2, HSPB6, EDEM1, CD300LG, ILK, PRUNE2, RPL7A, OR51S1, GNPDA1, MDGA1, PELI3, VRTN, MOCS2, SNRPD2, SLC8B1, FAM217A,
AFG3L2, EIF3J, CHRNA3, ECH1, HGS, JKAMP, PRMT7, KIF5B, STIP1, MYD88, TTLL1, FBXW8, ME1, PTPN20, KANSL2, BTBD1, C1orf216, OPHN1, MYO7A, KIAA2013, ARHGAP42, CEP162, UFD1, MAPRE1, SPATA7,
TTC33, PIK3CB, ABLIM1, SLC9A6, YIF1B, ESPL1, MED8, FAM120A, ZC3HAV1L, HYAL2, PDIA5, PAG1, TMEM230, LRRC27, SELENOI, CISD3, ELF4, OSGEPL1, GFER, BOC, ALDH1B1, BMPER, NEFL, HDAC6, SEC24A,
ESD, PARM1, PID1, AGTR2, SLC71A1, IZUMO1, PRDM10, MAFG, PSMD13, RAB6B, LARP1, QRFPR, CCDC61, MEPE, PBRM1, GPATCH11, DNAH6, LPAR5, THOC2, GPR150, BRMS1L, RFC3, PDE3B, VAPA, KRTCAP2,
TMEM185B, ADAMTS10, PPT2, EPS15L1, STAT3, EMC8, HTR2A, FHIT, AKAP12, FAM53C, AKAP6, DLEC1, KL, GOLGB1, GATAD1, PSMB6, PM20D2, GJA8, TACR3, USP54, BACH2, PTF1A, SLC39A12, TRAF3IP3, MRPL11,
CTTNBP2NL, GFRAL, MFSD1, BAZ2B, ADSS2, MAST4, LRRC63, COPS7A, HCCS, STAT4, SLC13A4, NFS1, INSIG1, GNAI3, ARFGEF2, TMF1, LIM2, GPI, NUP133, TOM1L2, G3BP2, PRMT2, LRRIQ1, MAN2B1, PHLPP2,
HSPA5, SLC35F2, CATSPER1, LOC102288414, ESYT3, SLC38A4, GOT2, SLC39A6, RHBDF1, EIF4EBP3, UXT, SNX14, STARD4, BCAP31, DNMT3B, TDRD7, CBFB, NDUFS1, PRELP, BIVM, HSD17B7, DRC9, GNPTAB, MRPL45, HARS1,
CNGB3, TLE5, ZNF296, CANT1, NAP1L4, IL20RA, TNS2, FH, ARL14EP, FAM170A, MYH7, ADPRHL1, JPT1, ENKUR, DSC2, BTRC, CTDSPL, KCNJ16, ODAD2, ILRUN, SFMBT2, MRPS7, GRB14, FIGNL1, ZBTB21,
BCL6B, POR, SULT4A1, ANKS3

Low expression (449):
GYPC, SRRT, MEF2D, FBXL8, CTSA, BORCS7, ENG, SERPINA6, RHOU, KIAA1191, POLR1G, KCNK10, WDR26, DNASE2B, RCE1, LTV1, FAM167B, FTSJ1, GSDMD, ZFP28, UBP1, XRCC6, ZGRF1, KRT13, BSPRY,
IKBIP, TEX13A, PLEKHF1, RASGEF1B, VCF1, AZGP1, CHAC2, CCDC198, CWC27, PLCH2, PWWP2B, FZD1, UPB1, SH3BP2, ZFP36, PCDHB15, RNF180, MLYCD, NAV2, CDHR5, SHROOM1, SPRED1, CAND2, NXNL1, ING2,
TLCD4, ZNF169, SIRPB1, BORA, AGXT, MED27, MTMR2, RSPH6A, STAMBP, AADAT, PPL, BHLHA15, HEG1, ITGAV, C1RL, RBM28, TUBG2, PLCL2, ZNF14, SSH1, LEMD2, TGM4, ICAM4, BLOC1S3, ISL2,
ARFGAP1, GNL3, RMI1, SMPD2, OR1B1, PDE4DIP, TRAPPC14, SAR1A, MAPK7, LMBR1, NFE2, NOP16, AASDH, DCAKD, ZNF143, EDARADD, ATXN1, XXYLT1, ZSCAN29, PTPRN2, PRR14L, NHERF1, LTB4R, RAD51B, UPP2,
TMEM168, APIP, SORCS2, CCDC110, MED13, RAP2A, AEBP2, MED13L, PHLDA1, JDP2, DNAJB11, WDR37, ABRA, ECHDC1, NONO, ARAF, NARF, DYNC2LI1, C9orf78, ZNF518B, CD86, KIF3B, LPAR2, ALG8, LPXN,
AFG2A, GGA1, SCLY, BTBD6, KLF3, ISCA1, SH3BP1, COA5, MUC20, ETV2, CCDC158, DARS2, MPRIP, B3GAT1, IDO2, VAMP8, SS18L2, NUP42, MSX2, OXSM, MRPL16, JADE1, NOX4, CCDC181, FAM32A,
ZNF275, SACK1G, RSPH14, ARFGAP3, TUFT1, MMADHC, C1orf198, GRM1, BPIFB4, COG2, DHX32, EIF4E3, PCM1, GAMT, POGLUT2, ASPNAT, CXXC1, SULT1B1, C11orf24, COMMD3, CCDC9, STRA8, LARP4B, RRH, TMEM174,
CIRBP, NOL11, PEX3, TDRD3, LRRC2, ATP6V0D1, AIRIM, MAF1, ZNF436, FLCN, SELENOS, CTC1, NCEH1, FAM171A2, VSIG4, KBTBD4, BMP6, KCNC1, SNRNP70, MRPL30, CALHM2, COPE, POLE2, LYRM2, PRPF19,
PADI6, RIN1, WDR43, APOC4, TMEM116, TMEM161B, LMCD1, CLK4, PPME1, STIM1, MBOAT2, S100A1, MDFI, ELMOD2, SUGCT, ZNF692, CTSE, CD7, C6orf62, ANXA13, DMRT1, GABRA5, GLI1, SIRT7, EPHA5,
ITGB7, FGB, TBC1D16, GABRB2, PSMC3IP, RBM12, TMEM71, POLR2H, OR4B1, SIX2, TAOK1, CCDC148, DHX34, CPT1B, UBE2M, BROX, DLG4, CHPF2, ERC2, GFRA2, TEK, CTDNEP1, PTP4A1, BRI3BP, SERPINA9,
TMEM11, INCA1, DENND1C, TIMMDC1, ACP2, ANKRD40, CREB3, YPEL2, PHAF1, LUC7L, NXT1, DNASE1L3, SSR3, LIPN, MOCS3, HLF, MMP12, TERT, CRYBG1, TUBA3E, POFUT3, CUL3, ANXA10, CDK12, TEX47,
TOX3, CDX1, PREP, SERBP1, MCCC2, DYNLRB2, WIPI1, HAUS5, TJAP1, PDC, MOAP1, ASPH, PIP5K1A, PPP6R1, WIPF1, ALAS1, SEC14L2, NEUROD2, COASY, RNFT1, EBI3, FANK1, ARHGEF9, BRIX1, TIA1,
NEIL3, EDF1, CALML5, TFEB, BPTF, NUDT9, KLF9, PLSCR1, OR10V1, THAP11, NATD1, PIGA, GET3, DIDO1, PLPPR5, SH3GL2, IP6K3, TNNC1, HNRNPM, ZCCHC9, TAGAP, RBSN, CLIP1, MEGF6, GPR156,
SPRR3, EIF2AK3, WEE1, UBE2I, ADRB2, GNAI1, NUDT2, MAN1A2, ALKBH8, ASIC1, PROZ, TM9SF1, TOR3A, FAABTP, PPP1R16B, CDC42BPA, TOGARAM2, ROBO4, TAS2R14, FCN1, NEK2, GPR88, ZC3H18, ZGPAT, ZC3H12A,
CORO1A, ZC3H12D, DGAT2, FCRLA, SIGLECL1, YIPF5, ZNF287, TMEM121B, SBDS, ZNF473, RASGEF1A, NHLRC3, MCOLN2, LOXL3, NUDT3, GPR162, GAS7, DTX2, CFAP95, RGS8, C1QTNF2, IDNK, ZAP70, THOC3, KCNJ6,
UCHL3, MTA2, CYB5D2, NLRP6, EFHB, EMC3, CASP16P, LRRK1, TCAP, MRPS31, RFX1, NELFB, MED29, PELP1, KCNK5, TRIT1, MTARC1, TSPAN14, BRINP1, GRIN1, PLXND1, GAL3ST1, TMEM132A, PSD3, INTS4,
ZDHHC4, MTG2, MBL2, ISG20, SPMIP8, HYAL1, NAGS, SPMIP5, PLA2G1B, ATF7IP2, USP37, XCR1, KRT80, GPR34, CCDC157, CHAD, PDZD8, GATD1, HNRNPLL, C1QTNF7, IQGAP3, E2F7, C6orf47, COL9A2, SLC26A4,
REM2, CD40, CLRN1, YIPF4, ZSWIM5, SLC25A21, DCTN3, PUS7, CHAF1A, SMAD7, E2F4, TEX12, NLE1, NOL4L, IRAK1BP1, SPX, ZCWPW1, CORO1B, NANP, CTDSPL2, E2F1, SUZ12, KCND3, ENAM
